Organism: Mus musculus
Source: Gene Ontology annotations
Aspect: molecular function
Evidence codes: IBA biological aspect of ancestor; IEA electronic annotation; ISO sequence orthology; ISS sequence or structural similarity

Genes annotated directly (3):
- Xrcc6 (X-ray repair cross complementing 6): contributes to, ISO
- Xrcc5 (X-ray repair complementing 5): contributes to, ISO | enables, IEA; ISO
- Nhej1 (non-homologous end joining factor 1): enables, ISS; IBA; IEA; ISO

GO term: DNA end binding
Binding to DNA ends exposed by the creation of double-strand breaks (DSBs).
Identifier: GO:0045027
Parent terms: is a DNA binding
